Factor: SS18 (SS18 subunit of BAF chromatin remodeling complex) (part 2 of 7)
Species: Homo sapiens
Database: GTRD 20.06
Method: at least one ChIP-seq meta-cluster of the factor in the promoter, -1000 to +100 bp from the transcription start site

Bound genes, continued:
BCL9, BCL9L, BCLAF1, BCO1, BCO2, BCOR, BCORL1, BCR, BCRP2, BCRP3, BCRP8, BCS1L, BCYRN1, BDH1, BDH2, BDKRB1, BDKRB2, BDNF, BDP1, BEAN1, BECN1, BEGAIN, BEND3, BEND5, BEND6,
BEND7, BEST1, BEST3, BEST4, BET1, BET1L, BEX4, BFAR, BFSP1, BGLAP, BHLHA15, BHLHE22-AS1, BHLHE23, BHLHE40, BHLHE40-AS1, BHLHE41, BHMT, BICC1, BICD1, BICD1-AS1, BICD2, BICDL1, BICDL2, BICRA, BICRA-AS2,
BICRAL, BID, BIK, BIN1, BIN3, BIRC2, BIRC3, BIRC5, BIRC6, BIRC7, BIVM, BKGD, BLACE, BLCAP, BLM, BLMH, BLOC1S1, BLOC1S2, BLOC1S3, BLOC1S5, BLOC1S5-TXNDC5, BLOC1S6, BLTP1, BLTP2, BLTP3B,
BLTP3B-DT, BLVRA, BLVRB, BLZF1, BMAL2, BMERB1, BMF, BMI1, BMP1, BMP2, BMP2K, BMP2K-DT, BMP4, BMP5, BMP6, BMP7, BMP8A, BMP8B, BMPER, BMPR1A, BMPR1B, BMPR2, BMS1, BMS1P1, BMS1P4,
BMS1P4-AGAP5, BMX, BNC1, BNC2, BNC2-AS1, BNIP1, BNIP2, BNIP3, BNIP3L, BOC, BOD1, BOD1L1, BOLA1, BOLA3, BOLA3-DT, BOP1, BORCS5, BORCS7, BORCS8, BPGM, BPHL, BPI, BPIFB4, BPIFC, BPNT1,
BPNT2, BPTF, BRAF, BRAP, BRCA1, BRCA2, BRCC3, BRD1, BRD10, BRD2, BRD3, BRD3OS, BRD4, BRD8, BRD9, BRF1, BRF2, BRI3, BRI3BP, BRICD5, BRINP2, BRIP1, BRIX1, BRMS1, BRMS1L,
BROX, BRPF1, BRPF3, BRSK1, BRWD1, BRWD3, BSCL2, BSDC1, BSG, BSN, BSN-DT, BTAF1, BTBD1, BTBD10, BTBD19, BTBD3, BTBD6, BTBD7, BTBD9, BTD, BTF3, BTF3L4, BTG1, BTG2, BTG2-DT,
BTG3, BTG3-AS1, BTK, BTN2A1, BTN2A3P, BTN3A3, BTNL12P, BTNL8, BTNL9, BTRC, BUB1B, BUB3, BUD13, BUD13-DT, BUD23, BUD31, BX072579.2, BX255925.1, BX284656.1, BX284656.2, BX284668.6, BX323046.1, BX470209.1, BX470209.2, BX539320.1,
BX649601.1, BYSL, BZW1, BZW1-AS1, BZW2, C10orf105, C10orf55, C10orf88, C10orf90, C10orf95-AS1, C11orf24, C11orf52, C11orf58, C11orf65, C11orf68, C11orf71, C11orf86, C11orf91, C11orf96, C11orf98, C12orf43, C12orf57, C12orf60, C12orf75, C12orf75-AS1,
C12orf76, C14orf132, C14orf180, C14orf93, C15orf40, C15orf61, C15orf62, C16orf46, C16orf95, C16orf95-DT, C16orf96, C17orf100, C17orf107, C17orf113, C17orf58, C17orf67, C17orf75, C18orf32, C19orf12, C19orf25, C19orf33, C19orf38, C19orf44, C19orf47, C19orf48P,
C19orf53, C19orf73, C19orf81, C1D, C1GALT1, C1GALT1C1, C1GALT1C1L, C1orf105, C1orf116, C1orf122, C1orf141, C1orf159, C1orf167, C1orf174, C1orf198, C1orf21, C1orf21-DT, C1orf216, C1orf220, C1orf226, C1orf35, C1orf52, C1orf53, C1orf74, C1QBP,
C1QL1, C1QL2, C1QL4, C1QTNF1, C1QTNF12, C1QTNF5, C1QTNF6, C1QTNF7, C1QTNF8, C1QTNF9, C1QTNF9B, C1R, C1RL, C1RL-AS1, C1S, C2-AS1, C20orf141, C20orf203, C20orf204, C20orf96, C21orf58, C21orf91, C22orf31, C22orf39, C22orf46P,
C2CD2, C2CD2L, C2CD3, C2CD4C, C2CD4D, C2CD5, C2orf15, C2orf42, C2orf48, C2orf68, C2orf69P1, C2orf72, C2orf76, C2orf92, C3, C3AR1, C3orf36, C3orf38, C3orf52, C3orf70, C3orf80, C4BPB, C4orf33, C4orf36, C4orf46,
C4orf51, C4orf54, C5AR1, C5orf15, C5orf24, C5orf46, C5orf47, C5orf52, C5orf63, C6orf120, C6orf136, C6orf15, C6orf52, C6orf62, C6orf89, C7orf25, C7orf57, C8G, C8orf33, C8orf44, C8orf58, C8orf74, C8orf76, C8orf82, C9,
C9orf163, C9orf43, C9orf72, C9orf78, C9orf85, CA11, CA12, CA13, CA2, CA4, CA5BP1, CA8, CA9, CAAP1, CAB39, CABCOCO1, CABIN1, CABLES1, CABLES2, CABP1, CABP1-DT, CABP7, CABP7-DT, CABYR, CACFD1,
CACHD1, CACNA1A, CACNA1B, CACNA1D, CACNA1E, CACNA1G, CACNA1G-AS1, CACNA1H, CACNA2D1, CACNA2D2, CACNA2D3-AS1, CACNA2D4, CACNB1, CACNB3, CACNB4, CACNG2, CACNG5, CACNG8, CACTIN, CACUL1, CACYBP, CADM1, CADM1-AS1, CADM2, CADPS2,
CAGE1, CALB1, CALB2, CALCA, CALCB, CALCOCO1, CALCOCO2, CALCRL, CALD1, CALHM2, CALHM3, CALHM5, CALHM6, CALM1, CALM2, CALM3, CALML6, CALR, CALR3, CALU, CALY, CAMK1D, CAMK1G, CAMK2B, CAMK2D,
CAMK2G, CAMK2N1, CAMK2N2, CAMK4, CAMKK1, CAMKK2, CAMKV, CAMLG, CAMSAP2, CAMSAP3, CAMTA1, CAMTA2, CAND1, CAND2, CANT1, CANX, CAP1, CAP1P2, CAP2, CAPG, CAPN1, CAPN1-AS1, CAPN12, CAPN14, CAPN15,
CAPN2, CAPN5, CAPN7, CAPN8, CAPN9, CAPNS1, CAPRIN1, CAPRIN2, CAPS, CAPS2, CAPZA1, CAPZA2, CAPZB, CARD10, CARD16, CARD19, CARD8, CARF, CARHSP1, CARHSP1-DT, CARM1, CARMIL1, CARMIL2, CARNMT1, CARNS1,
CARS1, CARS2, CASC11, CASC18, CASC2, CASC3, CASD1, CASK, CASKIN2, CASP1, CASP2, CASP3, CASP4LP, CASP6, CASP7, CASP8, CASP8AP2, CASP9, CASQ1, CASS4, CAST, CASTOR1, CASTOR3P, CASZ1, CAT,
CATIP, CATSPER1, CATSPER2P1, CATSPERB, CATSPERD, CATSPERE, CATSPERG, CAV1, CAV2, CAV2-DT, CAVIN1, CAVIN2, CAVIN4, CBARP, CBFA2T2, CBFA2T3, CBFB, CBL, CBLB, CBLC, CBLL1, CBLN1, CBLN2, CBLN3, CBR1,
CBR3, CBR3-AS1, CBX1, CBX2, CBX3, CBX3P2, CBX4, CBX5, CBX6, CBX7, CBX8, CBY1, CC2D1B, CC2D2A, CCAR1, CCAR2, CCBE1, CCDC102A, CCDC102B, CCDC106, CCDC107, CCDC110, CCDC112, CCDC117, CCDC12,
CCDC121, CCDC124, CCDC125, CCDC126, CCDC127, CCDC13, CCDC134, CCDC137, CCDC138, CCDC14, CCDC140, CCDC142, CCDC144CP, CCDC146, CCDC148, CCDC149, CCDC15, CCDC150, CCDC157, CCDC159, CCDC160, CCDC162P, CCDC163, CCDC169, CCDC169-SOHLH2,
CCDC171, CCDC174, CCDC177, CCDC178, CCDC18, CCDC183, CCDC184, CCDC186, CCDC190, CCDC191, CCDC192, CCDC194, CCDC196, CCDC197, CCDC198, CCDC24, CCDC25, CCDC28B, CCDC3, CCDC30, CCDC33, CCDC33-AS1, CCDC34, CCDC38, CCDC39-AS1,
CCDC40, CCDC42, CCDC43, CCDC47, CCDC51, CCDC57, CCDC59, CCDC6, CCDC62, CCDC63, CCDC69, CCDC7, CCDC71, CCDC71L, CCDC74A, CCDC74B, CCDC77, CCDC78, CCDC8, CCDC80, CCDC82, CCDC83, CCDC85A, CCDC85C, CCDC86,
CCDC86P2, CCDC88A, CCDC88B, CCDC88C, CCDC88C-DT, CCDC9, CCDC90B, CCDC91, CCDC92, CCDC92B, CCDC93, CCDC97, CCDC9B, CCK, CCL15, CCL2, CCL24, CCL26, CCL27, CCL3, CCL5, CCL7, CCM2L, CCN1, CCN2,
CCN3, CCN4, CCN5, CCN6, CCNA1, CCNA2, CCNB1, CCNB1IP1, CCNB2, CCNB3, CCNC, CCND1, CCND2, CCND3, CCNDBP1, CCNE2, CCNF, CCNG1, CCNG2, CCNH, CCNI, CCNJ, CCNJL, CCNK, CCNL1,
CCNL2, CCNO, CCNO-DT, CCNQ, CCNT1, CCNT2, CCNY, CCNYL1, CCP110, CCPG1, CCR1, CCR10, CCR5AS, CCR6, CCRL2, CCSAP, CCSER1, CCSER2, CCT2, CCT3, CCT4, CCT5, CCT5P1, CCT6A, CCT6B,
CCT6P1, CCT6P3, CCT7, CCT7P2, CCT8, CCZ1, CCZ1B, CCZ1P1, CD101-AS1, CD109, CD151, CD163L1, CD164, CD180, CD200R1L, CD22, CD226, CD24, CD248, CD274, CD276, CD2AP, CD2BP2, CD300E, CD300LD,
CD300LG, CD320, CD34, CD37, CD40, CD44, CD46, CD47, CD55, CD58, CD59, CD63, CD63-AS1, CD68, CD70, CD72, CD81, CD81-AS1, CD82, CD83, CD8A, CD93, CD99, CD99P1, CDA,
CDADC1, CDC123, CDC14A, CDC14B, CDC16, CDC20, CDC20-DT, CDC20B, CDC25B, CDC25C, CDC26, CDC34, CDC37, CDC37L1, CDC37L1-DT, CDC40, CDC42, CDC42BPA, CDC42BPB, CDC42BPG, CDC42EP1, CDC42EP2, CDC42EP3, CDC42EP4, CDC42EP5,
CDC42SE1, CDC42SE2, CDC45, CDC50A, CDC50B, CDC5L, CDC6, CDC7, CDC73, CDCA2, CDCA4, CDCA5, CDCA7, CDCA7L, CDCA8, CDCP2, CDH1, CDH10, CDH11, CDH13, CDH13-AS2, CDH18, CDH2, CDH22, CDH23,
CDH24, CDH26, CDH3, CDH4, CDH5, CDHR2, CDHR3, CDHR4, CDHR5, CDIN1, CDIP1, CDIPT, CDIPTOSP, CDK1, CDK10, CDK11A, CDK11B, CDK12, CDK13, CDK14, CDK15, CDK17, CDK18, CDK19, CDK20,
CDK2AP1, CDK2AP2, CDK4, CDK5, CDK5R1, CDK5R2, CDK5RAP1, CDK5RAP2, CDK5RAP3, CDK6, CDK6-AS1, CDK7, CDK8, CDK9, CDKAL1, CDKL1, CDKL3, CDKL4, CDKL5, CDKN1A, CDKN1B, CDKN1C, CDKN2A, CDKN2AIP, CDKN2B,
CDKN2B-AS1, CDKN2C, CDKN2D, CDKN3, CDNF, CDON, CDPF1, CDR2, CDR2L, CDRT15P3, CDRT4, CDRT8, CDS2, CDT1, CDV3, CDX2, CDYL, CDYL-AS1, CDYL2, CEACAM1, CEACAM16-AS1, CEACAM19, CEACAM22P, CEACAM7, CEBPA,
CEBPA-DT, CEBPB, CEBPB-AS1, CEBPD, CEBPG, CEBPZ, CECR2, CELA2A, CELF1, CELF2, CELF3, CELF4, CELF5, CELF6, CELSR1, CELSR2, CELSR3, CEMIP, CEMIP2, CEMP1, CENATAC, CENPA, CENPB, CENPBD1P, CENPC,
CENPE, CENPF, CENPH, CENPK, CENPL, CENPM, CENPO, CENPP, CENPQ, CENPS, CENPS-CORT, CENPT, CENPU, CENPV, CENPW, CEP104, CEP112, CEP120, CEP128, CEP131, CEP135, CEP15, CEP152, CEP162, CEP164,
CEP170, CEP170B, CEP192P1, CEP20, CEP290, CEP295, CEP295NL, CEP350, CEP41, CEP43, CEP55, CEP57, CEP57L1, CEP63, CEP68, CEP70, CEP72, CEP76, CEP78, CEP83, CEP83-DT, CEP85, CEP85L, CEP95, CEP97,
CEPT1, CERCAM, CERK, CERKL, CEROX1, CERS2, CERS4, CERS5, CERS6, CERS6-AS1, CERT1, CES2, CES3, CES4A, CETN2, CETP, CFAP119, CFAP144, CFAP184, CFAP20, CFAP206, CFAP20DC, CFAP20DC-AS1, CFAP210, CFAP221,
CFAP263, CFAP276, CFAP298, CFAP298-TCP10L, CFAP300, CFAP36, CFAP410, CFAP418, CFAP43, CFAP46, CFAP52, CFAP53, CFAP54, CFAP57, CFAP58, CFAP58-DT, CFAP61, CFAP65, CFAP65-AS1, CFAP68, CFAP69, CFAP73, CFAP74, CFAP90, CFAP97,
CFAP99, CFB, CFDP1, CFH, CFI, CFL1, CFL1P1, CFL2, CFLAR, CFLAR-AS1, CGGBP1, CGN, CGNL1, CGRRF1, CH25H, CHAC1, CHAF1A, CHAF1B, CHAMP1, CHCHD1, CHCHD10, CHCHD2, CHCHD3, CHCHD4, CHCHD5,
CHCHD6, CHCHD7, CHCT1, CHD1, CHD1L, CHD2, CHD3, CHD4, CHD5, CHD6, CHD7, CHD8, CHD9, CHDH, CHEK1, CHEK2, CHFR, CHGB, CHI3L1, CHI3L2, CHIA, CHIAP2, CHIC2, CHILL1, CHIT1,
CHKA, CHKB, CHKB-DT, CHLSN, CHML, CHMP1A, CHMP1B, CHMP2A, CHMP3, CHMP4A, CHMP4B, CHMP5, CHMP6, CHN1, CHN2, CHP1, CHPF, CHPF2, CHPT1, CHRD, CHRM1, CHRM1-AS1, CHRM4, CHRNA1, CHRNA3,
CHRNA4, CHRNA6, CHRNA7, CHRNB1, CHRNE, CHRNG, CHROMR, CHST10, CHST11, CHST12, CHST13, CHST14, CHST15, CHST3, CHST8, CHSY1, CHTF18, CHTF8, CHTOP, CHUK, CHURC1, CHURC1-FNTB, CIAO1, CIAO2A, CIAO2B,
CIAO3, CIAPIN1, CIART, CIB1, CIB2, CIB3, CIB4, CIBAR1, CIBAR1-DT, CIBAR2, CIC, CIDEB, CIDECP1, CIITA, CILK1, CILP, CIMAP1C, CIMIP5, CIMIP6, CIMIP7, CINP, CIP2A, CIPC, CIRBP, CIROZ,
CISD1, CISD3, CISH, CIT, CITED1, CITED2, CIZ1, CKAP2, CKAP2-DT, CKAP2L, CKAP4, CKAP5, CKB, CKMT2-AS1, CKS1B, CKS2, CLASP1, CLASP2, CLBA1, CLCC1, CLCF1, CLCN2, CLCN3, CLCN4, CLCN5,
CLCN6, CLCN7, CLDN1, CLDN11, CLDN12, CLDN14-AS1, CLDN16, CLDN2, CLDN23, CLDN3, CLDN4, CLDN6, CLDN7, CLDND1, CLDND1-AS1, CLDND2, CLEC11A, CLEC16A, CLEC19A, CLEC2B, CLEC2D, CLEC3B, CLEC4OP, CLEC9A, CLECL1P,
CLHC1, CLIC1, CLIC2, CLIC3, CLIC4, CLIC5, CLINT1, CLIP1, CLIP2, CLIP3, CLIP4, CLK1, CLK2, CLK3, CLK4, CLMAT3, CLMB, CLMN, CLMP, CLN3, CLN5, CLN6, CLN8, CLN8-AS1, CLNS1A,
CLOCK, CLP1, CLPB, CLPP, CLPSL2, CLPTM1, CLPTM1L, CLPX, CLSPN, CLSTN1, CLSTN2, CLTA, CLTB, CLTC, CLTCL1, CLU, CLUH, CLUHP3, CLUL1, CLXN, CLYBL, CLYBL-AS2, CMAHP, CMAS, CMBL,
CMC1, CMC2, CMC4, CMIP, CMKLR2, CMPK1, CMTM3, CMTM4, CMTM6, CMTM7, CMTM8, CMTR1, CMTR2, CNBD2, CNBP, CNDP2, CNEP1R1, CNGA1, CNGB1, CNIH1, CNIH2, CNIH3, CNIH3-AS2, CNKSR1, CNKSR3,
CNN1, CNN2, CNN3, CNNM2, CNNM3, CNNM4, CNOT1, CNOT10, CNOT11, CNOT12, CNOT2, CNOT6, CNOT6L, CNOT7, CNOT8, CNOT9, CNP, CNPPD1, CNPY1, CNPY4, CNR1, CNR2, CNST, CNTD1, CNTFR,
CNTN2, CNTN3, CNTN4, CNTNAP1, CNTNAP2, CNTNAP3B, CNTRL, CNTROB, COA1, COA3, COA4, COA5, COA6, COA6-AS1, COA7, COA8, COASY, COBL, COBLL1, COCH, COG1, COG2, COG3, COG4, COG5,
COG7, COG8, COIL, COL11A1, COL11A2, COL12A1, COL13A1, COL14A1, COL15A1, COL16A1, COL18A1, COL19A1, COL1A1, COL1A2, COL21A1, COL23A1, COL25A1, COL25A1-DT, COL27A1, COL2A1, COL3A1, COL4A1, COL4A2, COL4A5, COL4A6,
COL5A1, COL5A2, COL5A3, COL6A1, COL6A2, COL6A3, COL6A4P1, COL7A1, COL8A1, COL9A2, COL9A3, COLEC10, COLEC11, COLEC12, COLGALT1, COLQ, COMMD1, COMMD10, COMMD2, COMMD3, COMMD4, COMMD5, COMMD6, COMMD7, COMMD8,
COMMD9, COMT, COMTD1, COP1, COPA, COPB1, COPB2, COPB2-DT, COPG1, COPRS, COPS2, COPS3, COPS4, COPS5, COPS6, COPS7A, COPS7B, COPS8, COPS8-DT, COPS9, COPZ1, COQ10A, COQ10B, COQ2, COQ3,
COQ4, COQ5, COQ6, COQ7, COQ7-DT, COQ8A, COQ8B, COQ9, CORIN, CORIN-AS1, CORO1A, CORO1B, CORO1C, CORO2A, CORO2B, CORO6, CORO7, CORO7-PAM16, COSMOC, COTL1, COX10, COX10-DT, COX15, COX16, COX17,
COX18, COX19, COX20, COX4I1, COX5A, COX5B, COX5BP2, COX6A1, COX6B1, COX6B2, COX6C, COX6CP5, COX6CP7, COX7A1, COX7A2, COX7A2L, COX7B, COX7C, COX8A, COX8CP1, COXFA4, COXFA4L3, CP, CPA1, CPA2,
CPA3, CPA4, CPAMD8, CPAP, CPB2-AS1, CPD, CPE, CPEB1, CPEB1-AS1, CPEB2, CPEB2-DT, CPEB4, CPED1, CPLANE2, CPLX1, CPLX2, CPLX3, CPM, CPNE1, CPNE2, CPNE3, CPNE4, CPNE5, CPNE7, CPNE8,
CPOX, CPPED1, CPQ, CPS1, CPSF1, CPSF2, CPSF3, CPSF4, CPSF4L, CPSF6, CPSF7, CPT1A, CPT1B, CPT1C, CPT2, CPTP, CPVL, CPZ, CRABP1, CRABP2, CRACD, CRACDL, CRACR2B, CRADD, CRAMP1,
CRAT, CRB1, CRB2, CRBN, CRCP, CREB1, CREB3, CREB3L1, CREB3L2, CREB3L2-AS1, CREB3L4, CREB5, CREBBP, CREBL2, CREBZF, CREG2, CRELD1, CRELD2, CREM, CRHR1, CRHR2, CRIM1, CRIM1-DT, CRIP1, CRIP2,
CRISP1, CRISPLD2, CRK, CRKL, CRLF1, CRLF2, CRLF3, CRLS1, CRMP1, CRNKL1, CROCC, CROCCP2, CROCCP3, CROT, CRPPA-AS1, CRTAC1, CRTAM, CRTAP, CRTC1, CRTC2, CRTC3, CRTC3-AS1, CRY1, CRY2, CRYAB,
CRYBA2, CRYBB2, CRYBB2P1, CRYBG1, CRYBG3, CRYGC, CRYGN, CRYGS, CRYL1, CRYM, CRYZ, CRYZL1, CRYZL2P, CRYZL2P-SEC16B, CS, CSAD, CSDC2, CSDE1, CSE1L, CSE1L-DT, CSF1, CSF1R, CSF2RA, CSF3R, CSGALNACT1,
CSGALNACT1-AS1, CSGALNACT2, CSGALNACT2-DT, CSHL1, CSK, CSKMT, CSMD1, CSMD2, CSMD2-AS1, CSMD3, CSNK1A1, CSNK1D, CSNK1E, CSNK1G1, CSNK1G2, CSNK2A1, CSNK2A2, CSNK2B, CSPG4, CSPP1, CSRNP1, CSRNP2, CSRNP3, CSRP1, CSRP1-AS1,
CSRP2, CST1, CST2, CST3, CST4, CST5, CST6, CST9, CSTB, CSTBP1, CSTF1, CSTF2, CSTF2T, CSTF3, CSTF3-DT, CSTPP1, CT62, CT66, CT69, CT75, CTB-30L5.1, CTBP1, CTBP1-AS, CTBP2, CTBS,
CTC1, CTCF, CTDNEP1, CTDP1, CTDP1-DT, CTDSP1, CTDSP2, CTDSPL, CTDSPL2, CTF1, CTH, CTHRC1, CTIF, CTNNA1, CTNNA1-AS1, CTNNA2, CTNNAL1, CTNNB1, CTNNBIP1, CTNNBL1, CTNND1, CTNND2, CTPS1, CTPS2, CTR9,
CTSA, CTSB, CTSC, CTSD, CTSH, CTSL, CTSS, CTSV, CTTN, CTTNBP2, CTTNBP2NL, CTU1, CTU2, CTXN1, CTXN2, CUEDC1, CUEDC2, CUL1, CUL2, CUL3, CUL4A, CUL4B, CUL5, CUL7, CUL9,
CUTA, CUTALP, CUTC, CUX1, CUX2, CUZD1, CWC15, CWC25, CWC27, CWF19L1, CWF19L2, CXADR, CXCL12, CXCL14, CXCL16, CXCL2, CXCL8, CXCR6, CXorf38, CXorf58, CXXC1, CXXC1P1, CXXC4, CXXC5, CXXC5-AS1,
CYB561, CYB561A3, CYB561D1, CYB5D1, CYB5D2, CYB5R1, CYB5R2, CYB5R3, CYB5R4, CYB5R5, CYBA, CYBC1, CYBRD1, CYC1, CYCS, CYFIP1, CYFIP2, CYGB, CYLD, CYLD-AS1, CYMP, CYP11A1, CYP19A1, CYP1A1, CYP1B1,
CYP1B1-AS1, CYP1D1P, CYP20A1, CYP24A1, CYP26A1, CYP26B1, CYP27C1, CYP2B6, CYP2B7P, CYP2E1, CYP2J2, CYP2R1, CYP2U1, CYP2W1, CYP39A1, CYP3A5, CYP3A51P, CYP46A1, CYP4B1, CYP4F11, CYP4F12, CYP4F22, CYP4F26P, CYP4F3, CYP4F44P,
CYP4F8, CYP4V2, CYP51A1, CYP51A1-AS1, CYREN, CYRIA, CYRIB, CYS1, CYSLTR2, CYSTM1, CYTH1, CYTH2, CYTIP, CYTOR, CYYR1-AS1, CZIB, CZIB-DT, D2HGDH, DAAM1, DAAM2, DAB1, DAB1-AS1, DAB2, DAB2IP, DACH1,
DACT1, DACT3, DACT3-AS1, DAD1, DAG1, DAGLA, DAGLB, DALRD3, DANCR, DAND5, DAP, DAP3, DAPK1, DAPK2, DAPK3, DAPP1, DARS1, DARS1-AS1, DARS2, DAW1, DAXX, DAZAP1, DAZAP2, DBF4, DBF4B,
DBH-AS1, DBI, DBIL5P, DBN1, DBNDD1, DBNDD2, DBNL, DBP, DBR1, DBT, DBX1, DBX2, DCAF11, DCAF12, DCAF13, DCAF16, DCAF17, DCAF4, DCAF5, DCAF6, DCAF7, DCAF8, DCAF8-DT, DCAKD, DCBLD1,
DCBLD2, DCC, DCDC1, DCDC2B, DCK, DCLK1, DCLK2, DCLRE1A, DCLRE1B, DCLRE1C, DCN, DCP1A, DCP1B, DCP2, DCPH1, DCTD, DCTN1, DCTN5, DCTN6, DCTN6-DT, DCTPP1, DCUN1D2, DCUN1D3, DCUN1D4, DCUN1D5,
DCXR, DCXR-DT, DDA1, DDAH1, DDAH2, DDB1, DDB2, DDC-AS1, DDHD1, DDHD1-DT, DDHD2, DDI2, DDIAS, DDIT3, DDIT4, DDIT4L, DDN, DDO, DDOST, DDR1, DDR2, DDTP1, DDX1, DDX10, DDX11,
DDX11-AS1, DDX11L10, DDX11L17, DDX11L2, DDX11L5, DDX17, DDX18, DDX19A, DDX19A-DT, DDX19B, DDX23, DDX24, DDX25, DDX27, DDX31, DDX39A, DDX39B, DDX39B-AS1, DDX39BP2, DDX3X, DDX41, DDX42, DDX43P3, DDX46, DDX47,
DDX5, DDX50, DDX51, DDX54, DDX55, DDX56, DDX59, DDX59-AS1, DDX6, DDX60L, DEAF1, DECR1, DECR2, DEDD, DEDD2, DEF6, DEF8, DEFB124, DEFB135, DEGS1, DEK, DELE1, DELEC1, DENND10, DENND1A,
DENND1B, DENND2B, DENND2C, DENND3, DENND3-AS1, DENND4A, DENND4B, DENND4C, DENND5A, DENND5B, DENND5B-AS1, DENND6A, DENND6A-DT, DENND6B, DENR, DEPDC1, DEPDC1-AS1, DEPDC4, DEPDC5, DEPP1, DEPTOR, DERA, DERL1, DERL2, DES,
DESI1, DESI2, DET1, DEXI, DFFA, DFFB, DGAT1, DGAT2, DGAT2-DT, DGCR2, DGCR5-1, DGCR6L, DGCR8, DGKA, DGKB, DGKD, DGKE, DGKG, DGKH, DGKI, DGKZ, DGLUCY, DGUOK, DHCR24, DHCR7,
DHCR7-DT, DHDDS, DHDH, DHFR, DHFR2, DHODH, DHPS, DHRS1, DHRS12, DHRS13, DHRS2, DHRS3, DHRS4, DHRS4-AS1, DHRS4L1, DHRS7, DHRS9, DHTKD1, DHX15, DHX16, DHX29, DHX30, DHX32, DHX33, DHX34,
DHX35, DHX36, DHX37, DHX38, DHX40, DHX57, DHX8, DHX9, DIABLO, DIAPH1, DIAPH1-AS1, DIAPH2-AS1, DICER1, DICER1-AS1, DIDO1, DIMT1, DIO2, DIO3, DIO3OS, DIP2A, DIP2B, DIP2C, DIPK1A, DIPK1B, DIPK1C,
DIPK2A, DIRAS1, DIRAS2, DIRC3, DIS3, DIS3L, DIS3L-AS1, DIS3L2, DISC1, DISP2, DISP3, DIXDC1, DKC1, DKFZP434A062, DKK1, DKK2, DKK2-AS2, DKK3, DKK4, DKKL1, DLAT, DLC1, DLD, DLEC1, DLEU1-AS1,
DLEU2, DLG1, DLG1-AS1, DLG3, DLG4, DLG5, DLGAP1, DLGAP1-AS3, DLGAP1-AS6, DLGAP2, DLGAP2-AS1, DLGAP3, DLGAP4, DLGAP4-AS1, DLGAP5, DLK1, DLK2, DLL1, DLL4, DLST, DLX1, DLX2, DLX2-DT, DLX4, DLX6,
DMAC2, DMAC2L, DMAP1, DMD, DMGDH, DMKN, DMPK, DMRT1, DMRT2, DMRT3, DMRTA2, DMTF1, DMTF1-AS1, DMTN, DMWD, DMXL1, DNAAF1, DNAAF10, DNAAF11, DNAAF19, DNAAF3, DNAAF4, DNAAF4-CCPG1, DNAAF5, DNAAF8,
DNAH11, DNAH12, DNAH14, DNAH2, DNAH5, DNAH7, DNAH8, DNAH9, DNAI1, DNAI3, DNAJA1, DNAJA2, DNAJA2-DT, DNAJA3, DNAJA4, DNAJB1, DNAJB11, DNAJB12, DNAJB13, DNAJB2, DNAJB4, DNAJB5, DNAJB5-DT, DNAJB6, DNAJB8,
DNAJC1, DNAJC10, DNAJC11, DNAJC13, DNAJC14, DNAJC15, DNAJC16, DNAJC17, DNAJC18, DNAJC19, DNAJC2, DNAJC22, DNAJC24, DNAJC25, DNAJC25-GNG10, DNAJC27, DNAJC27-AS1, DNAJC3, DNAJC3-DT, DNAJC30, DNAJC4, DNAJC5, DNAJC6, DNAJC7, DNAJC8,
DNAJC9-AS1, DNAL1, DNAL4, DNASE1, DNASE1L1, DNASE1L3, DNER, DNHD1, DNLZ, DNM1, DNM1L, DNM1P46, DNM2, DNM3, DNMBP, DNMBP-AS1, DNMT1, DNMT3A, DNMT3B, DNPEP, DNPEP-AS1, DNPH1, DNTTIP1, DNTTIP2, DOC2A,
DOC2B, DOCK10, DOCK2, DOCK4, DOCK5, DOCK6, DOCK7, DOCK7-DT, DOCK8, DOCK9, DOHH, DOK1, DOK4, DOK5, DOK6, DOK7, DOLK, DONSON, DOP1A, DOT1L, DPAGT1, DPCD, DPEP1, DPF1, DPH1,
DPH2, DPH3, DPH5, DPH5-DT, DPH6, DPH6-DT, DPH7, DPM1, DPM2, DPP3, DPP4, DPP7, DPP8, DPP9, DPPA2, DPPA3P7, DPT, DPY19L1, DPY19L2, DPY19L2P3, DPY19L3, DPY19L3-DT, DPY19L4, DPYD, DPYS,
DPYSL2, DPYSL3, DPYSL4, DR1, DRAM1, DRAM2, DRAP1, DRAXIN, DRC10, DRC11, DRC12, DRC3, DRC4, DRC7, DRC8, DRC9, DRD1, DRD2, DRD3, DRD4, DRG1, DRG2, DROSHA, DRP2, DSCAM-IT1,
DSCAML1, DSCC1, DSCR9, DSE, DSEL-AS1, DSG2, DSN1, DST, DSTN, DSTYK, DTD1, DTD2, DTHD1, DTL, DTNA, DTNA-AS1, DTNB, DTNBP1, DTWD1, DTWD2, DTX1, DTX2, DTX3, DTYMK, DUS1L,
DUS2, DUS3L, DUS4L, DUSP1, DUSP10, DUSP11, DUSP12, DUSP13B, DUSP14, DUSP16, DUSP18, DUSP2, DUSP21, DUSP22, DUSP23, DUSP28, DUSP29, DUSP3, DUSP4, DUSP5, DUSP6, DUSP8, DUT, DUT-AS1, DUX4,
DUXAP1, DVL1, DVL2, DVL3, DXO, DYDC1, DYDC2, DYM, DYNC1H1, DYNC1I1, DYNC1I2, DYNC1LI1, DYNC1LI2, DYNC1LI2-DT, DYNC2H1, DYNC2I1, DYNC2I2, DYNC2LI1, DYNLL1, DYNLL2, DYNLL2-DT, DYNLRB2, DYNLT1, DYNLT2, DYNLT2B,
DYNLT3, DYNLT4, DYRK1A, DYRK1B, DYRK2, DYRK3, DYRK3-AS1, DYRK4, DYSF, DZANK1, DZIP1L, DZIP3, E2F1, E2F2, E2F3, E2F4, E2F6, E2F7, E2F8, E4F1, EAF1, EAF2, EAPP, EARS2, EBAG9,
EBF1, EBF2, EBF3, EBF4, EBI3, EBLN2, EBLN3P, EBNA1BP2, EBP, EBPL, ECE1, ECE2, ECH1, ECHDC1, ECHDC2, ECHDC3, ECI1, ECI2, ECI2-DT, ECM1, ECM2, ECPAS, ECSIT, ECT2, EDAR,
EDC3, EDC4, EDDM13, EDEM1, EDEM2, EDEM3, EDF1, EDIL3, EDIL3-DT, EDN1, EDNRA, EDRF1, EDRF1-DT, EEA1, EED, EEF1A1, EEF1A1P23, EEF1A1P35, EEF1A1P45, EEF1A2, EEF1AKMT2, EEF1AKMT3, EEF1B2, EEF1D, EEF1G,
EEF2, EEF2K, EEF2KMT, EEFSEC, EEIG1, EEIG2, EEPD1, EFCAB10, EFCAB11, EFCAB12, EFCAB13, EFCAB14, EFCAB14-AS1, EFCAB3, EFCAB6, EFCAB6-DT, EFCAB7, EFCC1, EFEMP2, EFHB, EFHC1, EFHD1, EFHD2, EFL1, EFNA1,
EFNA2, EFNA3, EFNA4, EFNA4-EFNA3, EFNA5, EFNB1, EFNB2, EFNB3, EFR3A, EFR3B, EFTUD2, EGF, EGFL7, EGFLAM, EGFLAM-AS2, EGFLAM-AS5, EGFR, EGLN2, EGLN3, EGOT, EGR1, EGR2, EGR3, EGR4, EHBP1,
EHBP1-AS1, EHBP1L1, EHD1, EHD2, EHD3, EHD4, EHD4-AS1, EHF, EHHADH, EHMT1, EI24, EID3, EIF1, EIF1AD, EIF1B, EIF1P5, EIF2A, EIF2AK1, EIF2AK2, EIF2AK3, EIF2AK4, EIF2B1, EIF2B2, EIF2B3, EIF2B4,
EIF2B5, EIF2D, EIF2S1, EIF2S3, EIF3A, EIF3B, EIF3D, EIF3E, EIF3F, EIF3G, EIF3H, EIF3J, EIF3J-DT, EIF3K, EIF3L, EIF3M, EIF4A1, EIF4A1P7, EIF4A2, EIF4A3, EIF4B, EIF4E, EIF4E1B, EIF4E2, EIF4E3,
EIF4EBP2, EIF4EBP3, EIF4ENIF1, EIF4G1, EIF4G2, EIF4G3, EIF4H, EIF5, EIF5A, EIF5A2, EIF5B, EIF6, EIPR1, ELAC1, ELAC2, ELANE, ELAPOR1, ELAPOR2, ELAVL1, ELAVL2, ELAVL4, ELF1, ELF2, ELF3, ELF4,
ELFN1-AS1, ELFN2, ELK1, ELK3, ELK4, ELL, ELL2, ELL3, ELMO1, ELMO2, ELMOD1, ELMOD2, ELMOD3, ELN, ELN-AS1, ELOA, ELOA-AS1, ELOA2, ELOA3D, ELOB, ELOC, ELOCP18, ELOF1, ELOVL1, ELOVL2,
ELOVL2-AS1, ELOVL3, ELOVL4, ELOVL5, ELOVL6, ELOVL7, ELP1, ELP2, ELP3, ELP4, ELP5, EMB, EMBP1, EMC1, EMC1-AS1, EMC10, EMC3, EMC4, EMC6, EMC7, EMC8, EMC9, EMD, EME1, EME2,
EMG1, EMG1-1, EMILIN1, EMILIN2, EML1, EML2, EML3, EML4, EML5, EML6, EMP1, EMP2, EMP3, EMSY, EMX1, EMX2, EMX2OS, EN1, EN2, EN2-DT, ENAH, ENAM, ENC1, ENDOD1, ENDOG,
ENDOU, ENDOV, ENG, ENGASE, ENKD1, ENKUR, ENO1, ENO1-AS1, ENO2, ENO3, ENOPH1, ENOSF1, ENOX1, ENOX2, ENPP1, ENPP2, ENPP3, ENPP4, ENPP6, ENSA, ENSG00000004866, ENSG00000063587, ENSG00000064489, ENSG00000100101, ENSG00000105793,
ENSG00000105889, ENSG00000106540, ENSG00000111671, ENSG00000111780, ENSG00000111850, ENSG00000112541, ENSG00000115239, ENSG00000116957, ENSG00000119812, ENSG00000120341, ENSG00000120709, ENSG00000124224, ENSG00000124593, ENSG00000126861, ENSG00000132832, ENSG00000133808, ENSG00000133961, ENSG00000137843, ENSG00000139323, ENSG00000140650, ENSG00000141858, ENSG00000141979, ENSG00000142539, ENSG00000144455, ENSG00000145075,
ENSG00000145391, ENSG00000145979, ENSG00000146147, ENSG00000148362, ENSG00000149557, ENSG00000150526, ENSG00000151067, ENSG00000151327, ENSG00000154874, ENSG00000156273, ENSG00000158169, ENSG00000158747, ENSG00000159216, ENSG00000159239, ENSG00000159247, ENSG00000159712, ENSG00000163156, ENSG00000163602, ENSG00000164053, ENSG00000165121, ENSG00000166272, ENSG00000166848, ENSG00000167774, ENSG00000167807, ENSG00000168852,
ENSG00000169084, ENSG00000169093, ENSG00000169662, ENSG00000170919, ENSG00000172014, ENSG00000173366, ENSG00000174403, ENSG00000174840, ENSG00000175170, ENSG00000175779, ENSG00000176124, ENSG00000176510, ENSG00000176654, ENSG00000176700, ENSG00000176933, ENSG00000177337, ENSG00000177418, ENSG00000177738, ENSG00000177822, ENSG00000178636, ENSG00000178734, ENSG00000178882, ENSG00000179038, ENSG00000179082, ENSG00000179141,
ENSG00000179342, ENSG00000180071, ENSG00000180385, ENSG00000180867, ENSG00000181135, ENSG00000181222, ENSG00000182109, ENSG00000182621, ENSG00000183055, ENSG00000183148, ENSG00000183308, ENSG00000183514, ENSG00000183586, ENSG00000183674, ENSG00000184220, ENSG00000185168, ENSG00000186184, ENSG00000186301, ENSG00000186369, ENSG00000186448, ENSG00000186493, ENSG00000186854, ENSG00000186940, ENSG00000188002, ENSG00000188185,
ENSG00000188223, ENSG00000188365, ENSG00000189145, ENSG00000196096, ENSG00000196295, ENSG00000196605, ENSG00000196741, ENSG00000196826, ENSG00000196951, ENSG00000197099, ENSG00000197182, ENSG00000197536, ENSG00000197912, ENSG00000197943, ENSG00000198106, ENSG00000198211, ENSG00000198948, ENSG00000199730, ENSG00000200084, ENSG00000200895, ENSG00000200966, ENSG00000201628, ENSG00000202360, ENSG00000203321, ENSG00000203363,
ENSG00000203441, ENSG00000203497, ENSG00000203546, ENSG00000203647, ENSG00000203706, ENSG00000203709, ENSG00000203761, ENSG00000203804, ENSG00000204055, ENSG00000204060, ENSG00000204429, ENSG00000204709, ENSG00000204787, ENSG00000204791, ENSG00000204860, ENSG00000204872, ENSG00000205018, ENSG00000205414, ENSG00000205464, ENSG00000205534, ENSG00000205622, ENSG00000205794, ENSG00000206120, ENSG00000206145, ENSG00000206417,
ENSG00000206828, ENSG00000207922, ENSG00000211829, ENSG00000212961, ENSG00000213026, ENSG00000213060, ENSG00000213148, ENSG00000213160, ENSG00000213197, ENSG00000213204, ENSG00000213228, ENSG00000213403, ENSG00000213601, ENSG00000213786, ENSG00000213888, ENSG00000213904, ENSG00000213997, ENSG00000214041, ENSG00000214077, ENSG00000214089, ENSG00000214111, ENSG00000214145, ENSG00000214161, ENSG00000214265, ENSG00000214288,
ENSG00000214289, ENSG00000214347, ENSG00000214354, ENSG00000214439, ENSG00000214460, ENSG00000214533, ENSG00000214826, ENSG00000214890, ENSG00000214900, ENSG00000214999, ENSG00000215105, ENSG00000215154, ENSG00000215158, ENSG00000215177, ENSG00000215237, ENSG00000215296, ENSG00000215367, ENSG00000215380, ENSG00000215440, ENSG00000215447, ENSG00000215448, ENSG00000215464, ENSG00000215483, ENSG00000215486, ENSG00000215790,
ENSG00000215838, ENSG00000215878, ENSG00000215900, ENSG00000215905, ENSG00000216331, ENSG00000216523, ENSG00000216621, ENSG00000216775, ENSG00000216811, ENSG00000217041, ENSG00000217094, ENSG00000217372, ENSG00000217404, ENSG00000217566, ENSG00000217643, ENSG00000217801, ENSG00000217825, ENSG00000217862, ENSG00000218180, ENSG00000218198, ENSG00000218261, ENSG00000218483, ENSG00000218586, ENSG00000218672, ENSG00000218976,
ENSG00000218996, ENSG00000219222, ENSG00000219273, ENSG00000219491, ENSG00000219532, ENSG00000219986, ENSG00000219993, ENSG00000220139, ENSG00000220204, ENSG00000220347, ENSG00000220378, ENSG00000220412, ENSG00000220446, ENSG00000220804, ENSG00000220960, ENSG00000221031, ENSG00000221514, ENSG00000221571, ENSG00000221990, ENSG00000223349, ENSG00000223398, ENSG00000223401, ENSG00000223436, ENSG00000223458, ENSG00000223473,
ENSG00000223475, ENSG00000223485, ENSG00000223503, ENSG00000223508, ENSG00000223546, ENSG00000223559, ENSG00000223562, ENSG00000223635, ENSG00000223653, ENSG00000223669, ENSG00000223725, ENSG00000223734, ENSG00000223741, ENSG00000223745, ENSG00000223768, ENSG00000223774, ENSG00000223791, ENSG00000223799, ENSG00000223813, ENSG00000223838, ENSG00000223841, ENSG00000223884, ENSG00000223935, ENSG00000223984, ENSG00000224001,
ENSG00000224007, ENSG00000224031, ENSG00000224032, ENSG00000224043, ENSG00000224063, ENSG00000224080, ENSG00000224086, ENSG00000224110, ENSG00000224128, ENSG00000224157, ENSG00000224207, ENSG00000224208, ENSG00000224238, ENSG00000224260, ENSG00000224311, ENSG00000224312, ENSG00000224321, ENSG00000224361, ENSG00000224366, ENSG00000224367, ENSG00000224372, ENSG00000224415, ENSG00000224418, ENSG00000224441, ENSG00000224465,
ENSG00000224467, ENSG00000224493, ENSG00000224505, ENSG00000224547, ENSG00000224556, ENSG00000224579, ENSG00000224594, ENSG00000224602, ENSG00000224614, ENSG00000224666, ENSG00000224671, ENSG00000224727, ENSG00000224758, ENSG00000224851, ENSG00000224888, ENSG00000224897, ENSG00000224927, ENSG00000224933, ENSG00000225039, ENSG00000225078, ENSG00000225098, ENSG00000225112, ENSG00000225122, ENSG00000225138, ENSG00000225156,
ENSG00000225173, ENSG00000225185, ENSG00000225194, ENSG00000225205, ENSG00000225216, ENSG00000225264, ENSG00000225292, ENSG00000225336, ENSG00000225387, ENSG00000225398, ENSG00000225402, ENSG00000225407, ENSG00000225416, ENSG00000225422, ENSG00000225446, ENSG00000225506, ENSG00000225510, ENSG00000225511, ENSG00000225513, ENSG00000225549, ENSG00000225640, ENSG00000225727, ENSG00000225730, ENSG00000225742, ENSG00000225760,
ENSG00000225762, ENSG00000225806, ENSG00000225807, ENSG00000225879, ENSG00000225880, ENSG00000225914, ENSG00000225935, ENSG00000225969, ENSG00000225975, ENSG00000225979, ENSG00000225981, ENSG00000226025, ENSG00000226034, ENSG00000226067, ENSG00000226098, ENSG00000226133, ENSG00000226200, ENSG00000226212, ENSG00000226213, ENSG00000226239, ENSG00000226355, ENSG00000226363, ENSG00000226386, ENSG00000226419, ENSG00000226435,
ENSG00000226440, ENSG00000226441, ENSG00000226472, ENSG00000226522, ENSG00000226570, ENSG00000226580, ENSG00000226604, ENSG00000226644, ENSG00000226652, ENSG00000226664, ENSG00000226666, ENSG00000226695, ENSG00000226747, ENSG00000226756, ENSG00000226767, ENSG00000226803, ENSG00000226819, ENSG00000226843, ENSG00000226853, ENSG00000226856, ENSG00000226859, ENSG00000226864, ENSG00000226886, ENSG00000226900, ENSG00000226912
